Organism: Mus musculus
Source: miEAA, miRTarBase mature

microRNAs (2):
mmu-miR-7b-5p mmu-miR-96-3p

microRNA set: Stard7
